Disease: familial hypertrophic cardiomyopathy
Species: Saccharomyces cerevisiae S288C
Database: Alliance of Genome Resources disease annotations
Description: A hypertrophic cardiomyopathy that is characterized by thickening of the heart muscle and has material basis in autosomal dominant inheritance of one or more gene mutations.
Identifier: DOID:0080326
Synonyms: familial asymmetric septal hypertrophy; familial hypertrophic cardiomyopathies; familial ventricular hypertrophy; hereditary ventricular hypertrophies; hereditary ventricular hypertrophy; obstructive asymmetric septal hypertrophy
Parent terms: is a hypertrophic cardiomyopathy; is a genetic disease
Child terms with annotated genes: hypertrophic cardiomyopathy 1 (1); hypertrophic cardiomyopathy 3 (1); hypertrophic cardiomyopathy 6 (1); hypertrophic cardiomyopathy 8 (1); hypertrophic cardiomyopathy 10 (1); hypertrophic cardiomyopathy 11 (1); hypertrophic cardiomyopathy 12 (1); hypertrophic cardiomyopathy 14 (1)
Evidence codes: IEA electronic annotation

Associated genes (4):
- MLC2 (Mlc2p): implicated via orthology, IEA based on MYL2 (Hsa), MYL9 (Hsa)
- TPM1 (tropomyosin TPM1): implicated via orthology, IEA based on TPM1 (Hsa)
- CMD1 (calmodulin): implicated via orthology, IEA based on CALM3 (Hsa)
- MYO1 (myosin 1): implicated via orthology, IEA based on Mhc (Dme)

Further genes annotated to more specific terms (4):
- ACT1 (actin)
- LRG1 (GTPase-activating protein LRG1)
- MLC1 (Mlc1p)
- SNF4 (AMP-activated serine/threonine-protein kinase regulatory subunit SNF4)
